# ocular hypertension

Organism: Mus musculus
Source: Rat Genome Database disease ontology annotations
Evidence codes: IDA direct assay; IEP expression pattern; IMP mutant phenotype; ISO sequence orthology

An eye disease that is characterized by elevated intraocular pressure in the absence of optic nerve damage or visual field loss.

Genes annotated directly (26):
- Acsm3 (acyl-CoA synthetase medium-chain family member 3): ISO PMID:17102796
- Apoa1 (apolipoprotein A-I): ISO PMID:18626730
- Aqp4 (aquaporin 4): IMP PMID:22943863
- Bcl2l1 (BCL2-like 1): ISO PMID:17640403
- Bmp4 (bone morphogenetic protein 4): IMP PMID:11722794
- C1qb (complement component 1, q subcomponent, beta polypeptide): ISO PMID:16677633
- C3 (complement component 3): ISO PMID:16677633
- Cdkn1a (cyclin dependent kinase inhibitor 1A): ISO PMID:14985792
- Col1a1 (collagen, type I, alpha 1): IMP PMID:19797236
- Cryaa (crystallin, alpha A): ISO PMID:18626730
- Cryba1 (crystallin, beta A1): ISO PMID:17102796
- Ddit3 (DNA-damage inducible transcript 3): ISO from CTD PMID:24691439
- Fas (Fas cell surface death receptor): ISO PMID:17045251
- Gli1 (GLI-Kruppel family member GLI1): ISO PMID:20071678
- Mmp1a (matrix metallopeptidase 1a (interstitial collagenase)): treatment, ISO PMID:20089869
- Mmp1b (matrix metallopeptidase 1b (interstitial collagenase)): ISO from CTD PMID:20089869 | treatment, ISO PMID:20089869
- Mmp2 (matrix metallopeptidase 2): ISO PMID:19575923
- Mmp9 (matrix metallopeptidase 9): ISO PMID:19575923
- Myoc (myocilin): IEP PMID:23322580; ISO PMID:17102796; ISO PMID:20107173 | treatment, IDA PMID:23322580
- Nr3c1 (nuclear receptor subfamily 3, group C, member 1): ISO from CTD PMID:17563720
- Opa1 (OPA1, mitochondrial dynamin like GTPase): ISO PMID:21220562
- Sh3pxd2b (SH3 and PX domains 2B): ISO from CTD PMID:28719234
- Shh (sonic hedgehog signaling molecule): ISO PMID:20071678
- Smo (smoothened, frizzled class receptor): ISO PMID:20071678
- Sod1 (superoxide dismutase 1, soluble): ISO PMID:18626730
- Tpi1 (triosephosphate isomerase 1): ISO PMID:18626730

Further genes annotated to more specific terms (176):
Ace2, Acvr1, Adamts10, Adamts17, Adipoq, Adrb1, Adrb2, Afap1, Ago2, Agpat1, Anapc2, Anxa3, Apoa4, Apoc3, Apoe, Arhgef12, Arid1b, Asb10, Atf2, Atxn2, Bad, Bax, Bcl2, Bcor, Bdnf,
Becn1, Bex3, Bptf, Cacna1a, Card10, Cat, Cav1, Cav2, Ccnd2, Ccr5, Cdk13, Cdkn1b, Cdkn2a, Cdkn2b, Cfh, Chat, Chd7, Clu, Cntf, Col11a1, Col18a1, Col4a1, Col6a3, Crebbp, Crp,
Cx3cr1, Cyp1b1, Ddx3x, Edn1, Eef2, Efemp1, Eln, Epdr1, Epo, Epor, Esr2, Fastkd1, Fat4, Fbn1, Fermt2, Flt1, Fndc3b, Foxc1, Foxd3, Frem2, Gem, Glis3, Glul, Gmds, Gnaq,
Gpnmb, Gstm1, Gstt1, Gucy1a1, H2-Ab1, H2-Eb1, Hdac1, Heph, Hgf, Hnf4a, Hspd1, Id1, Ids, Ifih1, Ift140, Il10, Il2, Il6, Jun, Kcna1, Kcnq2, Kdr, Klhl7, Lamb2, Lgr4,
Lingo1, Loxl1, Ltbp2, Lyst, Map1lc3a, Mas1, Mbl2, Meis2, Mettl23, Mir145a, Mir200c, Mthfr, Muc5ac, Mylk, Myrf, Nefh, Nf1, Ngf, Ngfr, Nhs, Nmnat3, Nos3, Ntf5, Ntm, Ntrk1,
Ntrk2, Ogg1, Optn, Pax6, Pbx1, Pitx2, Plekha7, Pomp, Pon1, Prps1, Prss56, Ptch1, Ptgs1, Ptgs2, Ptpn11, Rbms3, Rftn1, Sbf2, Selenbp1, Serpine1, Slc19a2, Slc1a1, Slc1a3, Slc4a4, Sncg,
Sod2, Sqstm1, Stra6, Tap1, Tbce, Tbk1, Tdrd7, Tek, Tfap2b, Tgfb2, Thbs1, Tlcd5, Tlr4, Tmco1, Tnf, Trp53, Trpm3, Txn1, Txnip, Txnrd2, Tyr, Vegfa, Vldlr, Wdr36, Xylt2,
Zeb1

Identifier: DOID:9282
Synonyms: ocular hypertensions; Suspect Glaucoma; suspect glaucomas
Parent terms: is a eye disease
Child terms with annotated genes: glaucoma (186)
